Organism: Homo sapiens
Source: miEAA, NPInter mature

microRNAs (2):
- hsa-miR-129-5p
- hsa-miR-494-3p

microRNA set: NONHSAG003243
